Gene list: G74724QE
Species: Homo sapiens
Database: Enrichr library GlyGen Glycosylated Proteins 2022
Set type: proteins carrying a glycan
Resource: https://www.glygen.org/

Genes (95):
- SGSH (N-sulfoglucosamine sulfohydrolase)
- LIPA (lipase A, lysosomal acid type)
- LAMP1 (lysosome associated membrane protein 1)
- CALU (calumenin)
- GGH (gamma-glutamyl hydrolase)
- HLA-DRB5 (major histocompatibility complex, class II, DR beta 5)
- CTSZ (cathepsin Z)
- GUSB (glucuronidase beta)
- GOLGA4 (golgin A4)
- CPQ (carboxypeptidase Q)
- ACP2 (acid phosphatase 2, lysosomal)
- ANGPT2 (angiopoietin 2)
- RPN2 (ribophorin II)
- RCN3 (reticulocalbin 3)
- PIP (prolactin induced protein)
- CELA3B (chymotrypsin like elastase 3B)
- CD63 (CD63 molecule)
- LAMP2 (lysosome associated membrane protein 2)
- PLBD2 (phospholipase B domain containing 2)
- HSP90B1 (heat shock protein 90 beta family member 1)
- SMPDL3A (sphingomyelin phosphodiesterase acid like 3A)
- ASPH (aspartate beta-hydroxylase)
- GAA (alpha glucosidase)
- IFNGR1 (interferon gamma receptor 1)
- LTBP1 (latent transforming growth factor beta binding protein 1)
- APMAP (adipocyte plasma membrane associated protein)
- PRCP (prolylcarboxypeptidase)
- NAGLU (N-acetyl-alpha-glucosaminidase)
- UGGT1 (UDP-glucose glycoprotein glucosyltransferase 1)
- ECM1 (extracellular matrix protein 1)
- PLD3 (phospholipase D family member 3)
- MPO (myeloperoxidase)
- TF (transferrin)
- SERPINH1 (serpin family H member 1)
- HYOU1 (hypoxia up-regulated 1)
- TG (thyroglobulin)
- IDUA (alpha-L-iduronidase)
- TNC (tenascin C)
- KLB (klotho beta)
- CD59 (CD59 molecule (CD59 blood group))
- MAN2B1 (mannosidase alpha class 2B member 1)
- CD109 (CD109 molecule)
- TPSB2 (tryptase beta 2)
- TPP1 (tripeptidyl peptidase 1)
- IFI30 (IFI30 lysosomal thiol reductase)
- GALNS (galactosamine (N-acetyl)-6-sulfatase)
- CLU (clusterin)
- PRKCSH (PRKCSH beta subunit of glucosidase II)
- CERS2 (ceramide synthase 2)
- AZGP1 (alpha-2-glycoprotein 1, zinc-binding)
- TIMP1 (TIMP metallopeptidase inhibitor 1)
- ARSA (arylsulfatase A)
- KLK3 (kallikrein related peptidase 3)
- TSPAN3 (tetraspanin 3)
- GLA (galactosidase alpha)
- POSTN (periostin)
- HP (haptoglobin)
- PPT1 (palmitoyl-protein thioesterase 1)
- TPSAB1 (tryptase alpha/beta 1)
- MAGEA2 (MAGE family member A2)
- HLA-DPB1 (major histocompatibility complex, class II, DP beta 1)
- ITIH4 (inter-alpha-trypsin inhibitor heavy chain 4)
- GLB1 (galactosidase beta 1)
- IFNW1 (interferon omega 1)
- CTSC (cathepsin C)
- APOD (apolipoprotein D)
- ASAH1 (N-acylsphingosine amidohydrolase 1)
- HEXB (hexosaminidase subunit beta)
- DPP4 (dipeptidyl peptidase 4)
- GPNMB (glycoprotein nmb)
- NAGA (alpha-N-acetylgalactosaminidase)
- FUCA1 (alpha-L-fucosidase 1)
- LCN2 (lipocalin 2)
- CALR (calreticulin)
- PLAT (plasminogen activator, tissue type)
- SIAE (sialic acid acetylesterase)
- CTSD (cathepsin D)
- LGALS3BP (galectin 3 binding protein)
- CREG1 (cellular repressor of E1A stimulated genes 1)
- PLA2G15 (phospholipase A2 group XV)
- DPP7 (dipeptidyl peptidase 7)
- CTBS (chitobiase)
- PLG (plasminogen)
- PIGR (polymeric immunoglobulin receptor)
- P3H1 (prolyl 3-hydroxylase 1)
- CRELD2 (CRELD disulfide isomerase 2)
- LTF (lactotransferrin)
- RNASET2 (ribonuclease T2)
- PSAP (prosaposin)
- CNPY3 (canopy FGF signaling regulator 3)
- REN (renin)
- GNS (glucosamine (N-acetyl)-6-sulfatase)
- SCGB2A2 (secretoglobin family 2A member 2)
- FN1 (fibronectin 1)
- TMEM106B (transmembrane protein 106B)
